# cullin family protein binding

Organism: Homo sapiens
Source: miEAA, miRPathDB GO Molecular function mature

microRNAs (1):
hsa-miR-493-3p
